Kinase: CDKL5 (cyclin dependent kinase like 5)
Species: Homo sapiens
Database: KEA3, BioGRID 2021 library
Content: binding partners from BioGRID

Interacting proteins (22):
MACF1, SERPINB8, GPALPP1, KLHL20, DHX16, KRAS, DHX38, MGMT, MECP2, SKIC2, PRKG2, HDGFL2, MLH1, SAR1B, VIRMA, HDGFL3, TRIM25, PPP1CC, CDKL5, CDH1, UBAP2, RABL6
